angioblast cell migration
Danio rerio, Gene Ontology annotations

The orderly movement of angioblasts, cells involved in blood vessel morphogenesis.

Identifier: GO:0035476
Parent terms: is a cell migration; part of blood vessel morphogenesis
Child terms with annotated genes: angioblast cell migration involved in selective angioblast sprouting (2); angioblast cell migration from lateral mesoderm to midline (9)
Aspect: biological process
Evidence codes: IMP mutant phenotype

Genes annotated directly (3):
- isl2a (ISL LIM homeobox 2a): acts upstream of or within, IMP PMID:27126199
- nr2f1b (nuclear receptor subfamily 2, group F, member 1b): involved in, IMP PMID:26572615
- arfgef2 (ARF guanine nucleotide exchange factor 2): acts upstream of or within positive effect, IMP PMID:31199673

Further genes annotated to more specific terms (11):
smo, aplnrb, vegfaa, sec14l8, ecscr, myo6a, apela, ephb4a, apln, efnb2a, aplnra
